Set: Progressive Supranuclear Palsy
Species: Homo sapiens
Database: Harmonizome dataset DisGeNET Gene-Disease Associations
Description: A movement disease characterized by serious and progressive problems with control of gait and balance, along with complex eye movement and thinking problems. It involves gradual deterioration and death of specific volumes of the brain. (Human Disease Ontology, DOID_678)
Link: https://www.disgenet.org/browser/0/1/0/C0038868
Set type: disease
Association: gene-disease associations curated from genetic association studies
Measurement: genetic association by data aggregation from genome-wide association and other genetic association studies

Genes (166):
GGT1 SRSF2 ATXN2 MCIDAS SCRN1 MAOB CLU BRCA1 PPME1 STH NPEPPS MAP4K4 TGFB1 RAB35 DUSP10 CYP2D6 GABRG2 TNF TPI1 BNIP1 ROCK1 FOXP2 CTSS PRKN OGA
IL2 TP53BP1 TRA2B TARDBP TRIM11 MUSK AP2A2 CIT OPN1MW2 APOE EGFR APP NEFL PTPRC LCMT1 SOD1 NR4A2 ANXA6 UBB LMOD1 PIN1 SNCA NFE2L2 GBA1 CASP3
DLX1 YWHAE SPP1 FMR1 REG1A IGFALS CSDC2 CBS PIK3C2G SLCO1A2 EIF2AK3 DNAJB1 PLCG2 GLDC SLC25A38 RMDN3 NOS1 PAFAH1B1 ARL17B GABPA PSPN PLXNA2 KLK3 LRRK2 NPC2
IFNG SP1 GRN ASAP1 RMDN1 CRHR1 TGM2 NRG1 PSAT1 TGM1 PSPC1 FLAD1 ACE BPIFA2 NAT1 IGF1 CST3 NSF TET2 SPECC1 UBASH3B IRS1 GSTM1 RAPSN GFAP
RIDA UNC13A IRF4 PDK1 SETX NPC1 CSF2 NAT2 FUS PROS1 PICALM CTNNBL1 MINK1 HSPA4 PYCARD PSEN1 BSN PAEP MAP3K14 SYBU IL6 SPOCK1 STX6 SNCAIP MAP2K4
CRP CDK5 C9orf72 TPO PTEN IGLON5 CXCR4 TMEM106B PSPH TH MTOR ROCK2 PTPA PLAG1 DCTN1 LOC101060233 RUNX2 BDNF SMUG1 STXBP3 TREM2 ERBB4 GGTLC3 LAMC2 CD8B
PRNP NGF OPN1MW MSMB TBK1 PSEN2 TYMS VEGFA ASXL1 MAPT RMDN2 MOBP SLC6A3 SF3B1 TCOF1 CHI3L1
